Relations of Homo sapiens TTC14 in curated interaction databases, through Pathway Commons

TTC14 interacts with AMPD3 (BioGRID) [PMID 33961781]; CCDC85B (IntAct/BioGRID/HPRD) [PMID 16189514]; CCNQ (BioGRID) [PMID 33961781]; CDC5L (BioGRID) [PMID 29395067]; CDK10 (BioGRID) [PMID 33961781, 36736316]; CDK9 (BioGRID) [PMID 36736316]; CEP70 (IntAct) [PMID 31515488]; CHERP (IntAct/BioGRID) [PMID 22365833]; DDX23 (BioGRID) [PMID 34079125]; DHX40 (BioGRID) [PMID 34079125]; DHX8 (BioGRID) [PMID 34079125]; ESS2 (IntAct/BioGRID) [PMID 22365833]; FRA10AC1 (IntAct/BioGRID) [PMID 22365833]; HNRNPL (BioGRID) [PMID 28611215]; IK (IntAct/BioGRID) [PMID 22365833]; MYC (BioGRID) [PMID 36424410]; NKAP (IntAct/BioGRID) [PMID 22365833]; NUP43 (BioGRID) [PMID 37689310]; PRNP (BioGRID) [PMID 36543142]; RBM39 (IntAct/BioGRID) [PMID 22365833]; SF3B2 (IntAct/BioGRID) [PMID 22365833]; SNIP1 (IntAct/BioGRID) [PMID 22365833]; SNRNP40 (BioGRID) [PMID 37689310]; SNW1 (IntAct/BioGRID) [PMID 22365833]; SRRM2 (IntAct/BioGRID) [PMID 22365833].
TTC14 interacts with SS18 (IntAct) [PMID 20195357]; ZRANB1 (BioGRID) [PMID 35944360].